Organism: Rattus norvegicus
Source: Gene Ontology annotations
Aspect: cellular component
Evidence codes: IDA direct assay; IEA electronic annotation; IEP expression pattern; ISO sequence orthology

Genes annotated directly (6):
- Clta (clathrin, light chain A): is active in, IDA (part of brain) PMID:1325974; IEP (part of brain) PMID:1325974
- Cltb (clathrin, light chain B): is active in, IDA (part of brain) PMID:1325974; IEP (part of brain) PMID:1325974
- Cltc (clathrin heavy chain): is active in, ISO
- Dnm1 (dynamin 1): is active in, IDA (part of brainstem) PMID:7877693; ISO | located in, IEA
- Dnm1l (dynamin 1-like): is active in, IDA (part of hippocampal formation) PMID:23792689
- Pip5k1c (phosphatidylinositol-4-phosphate 5-kinase type 1 gamma): is active in, IDA (part of brain) PMID:11604140; IDA (part of brainstem) PMID:11604140

Further genes annotated to more specific terms (7):
Snap91, Ctbp1, Dnajc6, Ap2m1, Ap2s1, Ap2b1, Picalm

GO term: presynaptic endocytic zone membrane
The region of the presynaptic membrane that is part of the presynaptic endocytic zone - where synaptic vesicles are endocytosed and recycled following release.
Identifier: GO:0098835
Parent terms: is a synaptic membrane; part of presynaptic membrane; part of presynaptic endocytic zone
Child terms with annotated genes: extrinsic component of presynaptic endocytic zone membrane (7)
